intermediate stratum of r10Tr
Mus musculus, Enrichr library Allen Brain Atlas

Set type: genes expressed above or below the brain average in a brain structure
Resource: http://www.brain-map.org/

Up-regulated or higher (301):
Abcc2, Abraxas2, Adamdec1, Adcy10, Adgre1, Adgrg6, Adora3, Prg3, Aimp1, Ak3, Angptl6, Ankrd60, Ankrd61, Apc2, Apoa5, Apol6, Arhgef1, Arhgef12, Arid3a, Armcx5, Art5, Asb11, Asb5, Asb6, Atg14,
Atp2c2, Bcar1, Bend3, Blmh, Bpifa3, Brca2, C10ORF71, C12ORF60, C16ORF58, C16ORF62, C1ql4, Capn3, Casp8ap2, Ccr2, Ccr6, Cd46, Cdc42bpb, Cdca4, Cenpi, Cimip2b, Cldn16, Cln8, CMTM2, Col2a1, Coq3,
Cr1l, Crispld2, Crlf2, Crppa, Ctf1, Cth, Cyp26b1, Cysltr1, Dad1, Dcp2, Ddr1, Ddx60, Dennd2c, Depdc7, Dipk1a, Dnai2, Dnajc9, Dnd1, Dtd1, Dut, Dydc1, Dynlt2b, Edem1, Eif3f, Eif5,
Eme1, Ephb3, F11, Fads3, Fam111a, Fam170b, Fbxo27, Fbxo46, Fgf20, Fktn, Flt1, Folr2, Foxo4, Fst, Fuz, Galnt12, Gbp6, Gemin5, Gfus, Ggn, Ghrh, Ghsr, Gk5, Glt1d1, Gpr157,
Gpx5, Gtf3c6, H3c8, Hao1, Hectd3, Helb, Helt, Hjurp, Hlx, Hmga1, Hmgxb3, Hnf1b, Hoxb2, Hoxb5, Hoxb6, Hoxc4, Hoxc6, Il21, Il33, Ing1, Ints11, Irx1, Jag2, Kat5, Kcna10,
Kcna7, Kcnip1, Kcns3, Kdm5d, Mpp1, Kif26b, Klf1, Krt73, Lcn10, Lcor, LGALS9B, Lig1, Lmf1, Lpin1, Lrriq4, Lsp1, Lvrn, Ly6g6c, Ly75, Lzic, Gck, Map4k5, Mbl2, Mc2r, Meox1,
Mixl1, Mlxipl, Mmrn2, Mospd3, Mreg, Mrm3, Mrpl19, Mrpl39, Mrps22, Msgn1, Mtor, Mxd3, Naif1, Nat1, Nfam1, Nfatc2ip, Nkiras2, Nlrp10, Nmral1, Nod2, Myc, Nr1d1, Nsmaf, Nt5dc1, Nudt15,
Nus1, Nxnl2, Nynrin, Olfm4, Olig3, Or51i2, Ostc, Pak4, Pam16, Papss1, Pax7, Pax9, Pdzk1, Phkg1, Phox2a, Pi4k2b, Pigb, Pigt, Pigx, Pigz, Pikfyve, Pinx1, Plcd1, Plk3, Plxnb3,
Pnck, Pou2af3, Ppp2r3c, Prkaa1, Prkd1, Prlhr, Prr18, Prrx2, Prss21, Prss42, Ptprt, Pygo2, Rap2c, Rara, Rasef, Rgsl1, Rhov, Rnf168, Rpusd1, Rrm1, Rrm2, Rsad2, Rwdd3, Scarb1, Sh2d4a,
She, Sla2, Slc12a7, Slc12a8, Slc25a25, Slc38a2, Sat2, Slc39a6, Slc4a8, Slc5a6, Slc6a16, Slco1c1, Slx4, Snx19, Spata7, Spdya, Spo11, Sprr1a, Srprb, St8sia4, Stab2, Stil, Stx11, Szt2, Taar9, Taf5,
Tapbp, Tas2r138, Tbc1d15, Tbc1d5, Tbx15, Tcea3, Tfap2d, Tfec, Tgfb3, Thtpa, Tigd4, Tjp3, Tlr5, Tmc4, Tmco5a, Tmem171, Tmem39a, Tnfsf14, Tprkb, Traf2, Triobp, Trip4, Tsc22d4, Ttc9c, Tulp4,
Tyms, Usp5, Vrtn, Vsx2, Vwc2l, Wdr89, Wnt10b, Wnt16, Wnt2b, Wnt4, Xkr8, Xpnpep2, Ywhaz, Zbtb40, Zbtb7b, Zbtb7c, Zcchc17, Zfp142, Zfp2, Zfp3, Zfp579, Zfp654, Zhx3, ZNF251, Znhit1

Down-regulated or lower (300):
Acad8 Acbd7 Actl7b Acyp1 Adam21 ADH1C Adnp2 Agxt Aknad1 Alas1 Aldh3a2 Alkbh7 Amacr Amz2 Ankrd23 Anpep Api5 Apip Apold1 Arsk Atad1 Aup1 Azgp1 B3gnt3 Batf3
Birc7 Bmp15 Bnip2 C11ORF30 C11ORF49 C11ORF68 C16ORF70 C17ORF58 C17ORF98 C19ORF45 C19ORF70 C1ORF112 C3ORF18 C5ORF30 C6ORF201 C7ORF25 Ca13 Cabp5 Cav3 Ccdc28a Ccdc89 Ccl22 Ccnj Ccnl2 Cd53
Cdca3 Cdhr2 Ces4a Cga Chac2 Chchd6 Clca1 Cldn17 Clps Cnot6l Col22a1 Commd3 Copb1 Cplx4 Cstf3 Cul7 Cwf19l1 Cybb CYP3A5 Dars2 Dcaf12 Dcaf13 Dennd1c Dera Dgkg
Dlg5 Dnaaf4 Dnai4 Dnajc4 Ebp Ect2 Edaradd Eef1g Efcab5 Efcab7 Egfl7 Eif3m Elmo2 Emp3 Eno4 Enox1 Epyc Exosc10 Exosc7 Ext2 F2rl1 F3 Fabp3 Fam180a Fam20b
Fancb Fbxl12 Fcgr2b Fcna Fermt1 Fermt2 Fgf5 Flcn Fmo1 Galt Glb1l2 Gpr141 Gpr33 Gpx8 Habp2 Hacl2 Hbs1l Hgfac Hook2 Igfbp5 Il4 Il9r Inha Irf4 Irx4
Ivns1abp Kansl1 Kcnu1 Kdm5b KIAA1598 Klf15 Kmt5b Kras Lipn Lman1 LOC100129924 Lpo Lrguk Lrrc3b Lrrc42 Ly6g5b Lyl1 Lysmd3 Lysmd4 Macroh2a1 Bap1 Marveld3 Matcap1 Matn4 Mau2
Mcfd2 Mcrip1 Med25 Med7 Med9 Megf6 Mep1a Mesp1 Mettl8 Mfap3 Mmp12 Mogat2 Mpl Mrpl36 Mrps16 Mtmr10 Mycbpap Myl6b Naga Nagpa Nans Nars2 Nck1 Ndufaf3 Ndufb11
Nek3 Neurl3 Nipal2 Nme7 Npepps Npm3 Nrk Nt5dc2 Nudc Olah Or4d6 Or52i2 Or9q1 Otud4 Pa2g4 Papss2 Pard6g Parvg Pawr Pdc Pdzd4 Pex7 Phf23 Pigyl Pik3r6
Pirb Plekha4 Plekhg6 Pnp Pop1 Pou1f1 Ppp1r42 Prkrip1 Prrc1 Ptges2 Rbmx2 Rcc1 Rdh5 Reep3 Rfesd Rhod Rilpl2 Rnase1 Rnase13 Rtl6 Samd5 Sds Scyl3 Sdhc Senp6
SERPINA1 Serpinc1 Wbp4 Sike1 Sirt3 Slamf6 Slc15a2 Rfc1 Slc35f4 Slc4a1ap Slc6a19 Smc1b Smpdl3b Snrnp25 Snrnp35 Spam1 Spata2 Spats2 Spcs1 Spmip8 Spp2 Srpx2 Ssr3 St18 St6gal2
St8sia6 Stat6 Stk16 Sulf2 Syde2 Tacc3 Tada2a Tafa3 Tagap Tapbpl Tecpr1 Tmbim6 Tmem119 Tmem129 Tmem17 Tmem200a Tom1 Tram1 Trem1 Trim17 Trim55 Ttc8 Ttll3 Ttpa Ttyh1
Txnrd2 Ube2h Ube2i Ube2t Ucp2 Uhrf1 Upp1 Usp24 Vps45 Vti1b Washc4 Wdr38 Wipf1 Wwtr1 Zbtb11 Zc3h10 Zfand6 Zfp296 Zfp346 Zfp42 Zfp551 Zkscan14 ZNF334 Zranb3 Zswim1
